Gene set: DHX33-DT
Species: Homo sapiens
Database: Enrichr library lncHUB lncRNA Co-Expression
Set type: genes whose expression correlates most with the named gene across public RNA-seq samples
Resource: https://amp.pharm.mssm.edu/lnchub/

Genes (100):
ABHD14A, ABHD14B, ADPRM, ALKBH4, ANKRD13C-DT, ARIH2OS, ARL6IP4, ATP5IF1, ATP5ME, ATPAF2, BACC1, BLOC1S1, C19orf53, CCDC12, CCDC142, CCDC159, CDPF1, COMMD4, COPRS, CUTA, DALRD3, DNAJC30, DNAJC4, DPM3, EDF1,
EIF4EBP3, ELAC1, ELP6, EMC6, FMC1, GABARAP, GSTZ1, HINT2, INO80B-WBP1, JAGN1, LENG1, LRTOMT, LSMEM2, MBLAC1, MCAT, MED11, MGMT, MRM3, MRPL40, MRPL53, MRPL54, MRPL57, MSRB2, MYL5, NAA38,
NDUFA13, NDUFA2, NDUFA3, NDUFA7, NDUFAF3, NDUFAF8, NDUFB1, NDUFB10, NDUFB11, NDUFB8, NDUFV3, NSMCE1, OCEL1, OVCA2, PET100, PEX39, PNKP, POP5, PTRHD1, RNASEK, RNASEK-C17orf49, RPP25L, SLC25A11, SLC25A38, SMDT1,
SMIM1, SMIM26, SNRNP35, SPAG7, SPATA24, SS18L2, STX8, SURF1, SURF2, SWI5, SWSAP1, TEX264, TFPT, THYN1, TIMM22, TMEM115, TMEM256, TMEM42, TRAPPC1, TRPT1, TZMP1, UQCC5, USE1, YBEY, ZNHIT1
